Organism: Homo sapiens
Source: Alliance of Genome Resources disease annotations
Evidence codes: IAGP association of genotype and phenotype; IEA electronic annotation

Associated genes (3):
- CHUK (component of inhibitor of nuclear factor kappa B kinase complex): implicated, IAGP
- RIPK4 (receptor interacting serine/threonine kinase 4): implicated via orthology, IEA based on Ripk4 (Mmu) | implicated, IAGP
- IRF6 (interferon regulatory factor 6): implicated, IAGP | implicated via orthology, IEA based on Irf6 (Mmu)

Disease: popliteal pterygium syndrome
A syndrome characterized by abnormal development of the face, skin and genitals. Clinical expressions of the disease include cleft lip, with or without cleft palate, contractures of the lower extremities, abnormal external genitalia, syndactyly of fingers and/or toes, and a pyramidal skin fold over the hallux nail. It has material basis in mutations in the IRF6 gene on chromosome 1.
Identifier: DOID:0060055
Synonyms: cleft lip-palate, paramedian mucous cysts of the lower lip, popliteal pterygium, digital and genital anomalies; facio-genito-popliteal syndrome; faciogenitopopliteal syndrome; popliteal web syndrome; PPS
Parent terms: is a autosomal dominant disease; is a syndactyly; is a cleft palate; is a Urogenital Abnormalities; is a Lower Extremity Deformities, Congenital; is a Eye Abnormalities; is a cleft lip
